DNA-dependent ATPase activity (GO:0008094)
Caenorhabditis elegans, WormEnrichr library Coexpression Predicted GO Molecular Function 2018

Set type: genes predicted for the term from their co-expression with genes already linked to it

Genes (151):
plk-1 ocrl-1 sdha-2 tat-3 npp-10 natc-1 tbc-2 trr-1 cec-10 mrp-7 rnp-8 ani-2 ythc-2 rpn-2 glh-2 mre-11 bmk-1 toe-1 dhc-1 npp-14 fbf-1 mut-7 psme-4 atm-1 rme-2
uba-2 ddb-1 thoc-2 msh-2 polh-1 puf-8 ima-2 rde-1 fbf-2 cye-1 drp-1 klp-18 sinh-1 Y48B6A.10 msh-6 rrf-3 gla-3 xpc-1 pole-1 met-2 orc-1 dna-2 snpc-1.2 sep-1 nmy-2
egg-4 cep-1 mcm-10 mog-7 wago-1 zyg-9 cas-2 icp-1 cpb-3 fan-1 rpc-1 drh-3 exo-1 msh-5 aap-1 spd-2 pold-1 gly-14 parg-1 ufd-3 gcn-2 C17G10.1 F52C6.3 sart-3 exo-3
F56D2.2 cku-70 wrn-1 uba-1 tbcd-1 mes-4 prde-1 pgap-1 rtel-1 rga-3 egl-45 xpb-1 eri-1 xpf-1 ZK973.1 scc-3 tim-1 prg-1 gld-3 him-1 parn-1 rad-50 kca-1 pms-2 klp-19
npp-9 mrp-4 par-4 C27D9.1 apc-1 pash-1 apc-17 znfx-1 ima-1 zipt-7.1 polq-1 such-1 chl-1 fcd-2 dcr-1 glp-1 elpc-1 atl-1 him-6 let-716 tbck-1 K12D12.5 him-3 rcor-1 sin-3
hpr-17 T16G12.6 imb-3 glh-3 nfi-1 vps-16 hira-1 Y57A10A.31 lex-1 athp-2 ego-1 ced-3 mtr-4 scc-1 vha-7 F55A11.4 cdk-11.1 ani-1 ipla-3 smgl-2 nfx-1 parp-1 dog-1 wee-1.3 chs-1
clk-2
